# PLA2G1B

Organism: Homo sapiens
Source: Harmonizome dataset Pathway Commons Protein-Protein Interactions
Set type: interacting protein
Association: protein-protein associations from low-throughput or high-throughput protein-protein interaction data
Measurement: association by data aggregation

phospholipase A2, group IB (pancreas). This gene encodes a secreted member of the phospholipase A2 (PLA2) class of enzymes, which is produced by the pancreatic acinar cells. The encoded calcium-dependent enzyme catalyzes the hydrolysis of the sn-2 position of membrane glycerophospholipids to release arachidonic acid (AA) and lysophospholipids. AA is subsequently converted by downstream metabolic enzymes to several bioactive lipophilic compounds (eicosanoids), including prostaglandins (PGs) and leukotrienes (LTs). The enzyme may be involved in several physiological processes including cell contraction, cell proliferation and pathological response. [provided by RefSeq, Aug 2013] (NCBI Entrez Gene Database, 5319)

Genes (7):
- BGN (biglycan)
- CSF3R (colony stimulating factor 3 receptor)
- MAPK1 (mitogen-activated protein kinase 1)
- MAPK3 (mitogen-activated protein kinase 3)
- PLA2G2A (phospholipase A2 group IIA)
- PLAA (phospholipase A2 activating protein)
- SOCS2 (suppressor of cytokine signaling 2)

Link: http://www.ncbi.nlm.nih.gov/gene/5319
